# calcium-dependent cysteine-type endopeptidase activity (GO:0004198)

Organism: Rattus norvegicus
Source: miEAA, GO Annotations indirect mature

microRNAs (9):
- rno-miR-101a-3p
- rno-miR-382-5p
- rno-let-7e-5p
- rno-miR-101b-3p
- rno-miR-21-5p
- rno-miR-34a-5p
- rno-miR-7a-5p
- rno-miR-132-3p
- rno-miR-301a-3p
